Organism: Homo sapiens
Source: DIANA-TarBase v9 (part 1 of 2)

Targets supported by Chimeric fragments (9):
- SESN2 (sestrin 2)
- TOLLIP (toll interacting protein)
- TSHZ1 (teashirt zinc finger homeobox 1)
- SF3B5 (splicing factor 3b subunit 5)
- PNMA2 (PNMA family member 2)
- CASP3 (caspase 3)
- ZIC5 (Zic family zinc finger 5)
- ATF6B (activating transcription factor 6 beta)
- HOXA9 (homeobox A9)

Targets supported by Chimeric fragments, HITS-CLIP (14):
ZNF829, WIPF2, ARRDC3, RGMB, UHMK1, MAPK8, ARPC1A, ZNF146, JPT2, SREK1, CCDC6, UBN2, ANKLE2, ZNF200

Targets supported by Chimeric fragments, HITS-CLIP, PAR-CLIP (25):
- AFF4 (ALF transcription elongation factor 4)
- ARID3A (AT-rich interaction domain 3A)
- CDADC1 (cytidine and dCMP deaminase domain containing 1)
- CDCA4 (cell division cycle associated 4)
- CNOT1 (CCR4-NOT transcription complex subunit 1)
- COPS2 (COP9 signalosome subunit 2)
- DCP2 (decapping mRNA 2)
- GIGYF1 (GRB10 interacting GYF protein 1)
- INO80D (INO80 complex subunit D)
- MED26 (mediator complex subunit 26)
- ORMDL3 (ORMDL sphingolipid biosynthesis regulator 3)
- PURB (purine rich element binding protein B)
- RAN (RAN, member RAS oncogene family)
- RPL37 (ribosomal protein L37)
- TAOK1 (TAO kinase 1)
- TMED4 (transmembrane p24 trafficking protein 4)
- TNRC6C (trinucleotide repeat containing adaptor 6C)
- TOB1 (transducer of ERBB2, 1)
- TXNDC12 (thioredoxin domain containing 12)
- ZFAND6 (zinc finger AN1-type containing 6)
- ZFP36L2 (ZFP36 like 2 zinc finger CCCH-type)
- ZNF14 (zinc finger protein 14)
- ZNF281 (zinc finger protein 281)
- ZNF565 (zinc finger protein 565)
- ZNF830 (zinc finger protein 830)

Targets supported by Chimeric fragments, HITS-CLIP, PAR-CLIP, qCLASH (1):
- ZIC2 (Zic family zinc finger 2)

Targets supported by Chimeric fragments, PAR-CLIP (4):
DCAF7, FZD6, MUL1, WEE1

Targets supported by HITS-CLIP (3746):
A2M, AAMP, AARS1, AARS2, AARSD1, AASDHPPT, AASS, ABCA1, ABCA2, ABCB9, ABCC1, ABCD3, ABHD10, ABHD13, ABHD15, ABHD16A, ABHD18, ABI1, ABI2, ABI3BP, ABRACL, ABTB2, ABTB3, AC079447.1, AC104389.5,
ACAA2, ACACA, ACACB, ACAT1, ACBD5, ACBD6, ACER3, ACLY, ACO1, ACO2, ACOT4, ACOT7, ACOX1, ACOX3, ACSL1, ACSL3, ACSL5, ACSL6, ACTN2, ACTR3B, ACVR1B, ACYP1, ADAM10, ADAM19, ADAM22,
ADAM9, ADAMTS1, ADAMTS19, ADAMTS2, ADAMTS3, ADAMTS5, ADAMTS9, ADAR, ADARB1, ADCK1, ADCY1, ADCY3, ADCY6, ADCY9, ADD1, ADD3, ADGRA3, ADGRB2, ADGRB3, ADGRF5, ADGRG1, ADGRG2, ADGRG6, ADGRL1, ADGRL2,
ADGRL3, ADGRL4, ADGRV1, ADH5, ADIPOR2, ADM, AFAP1, AFAP1L2, AFF2, AFF3, AFG3L2, AFP, AGFG1, AGGF1, AGO1, AGO3, AGO4, AGPAT1, AGPAT3, AGPAT4, AGPAT5, AGT, AGTPBP1, AGTRAP, AHCTF1,
AHCYL1, AHCYL2, AHNAK2, AIFM1, AIMP1, AIMP2, AIRIM, AJUBA, AK3, AK9, AKAP10, AKAP13, AKAP6, AKIRIN1, AKNA, AKR7A3, AKT2, AKTIP, ALB, ALDH16A1, ALDH18A1, ALDH1L2, ALDH2, ALDH6A1, ALG10B,
ALG13, ALG8, ALG9, AMBRA1, AMD1, AMER2, AMFR, AMIGO1, AMIGO2, AMN1, AMOTL1, ANAPC1, ANAPC16, ANGEL1, ANGPT1, ANK2, ANK3, ANKH, ANKIB1, ANKMY2, ANKRA2, ANKRD13C, ANKRD42, ANKRD46, ANLN,
ANO3, ANO4, ANOS1, ANP32A, ANPEP, ANXA7, AP1B1, AP1G2, AP2A1, AP2B1, AP2M1, AP2S1, AP3M2, AP4B1, AP4E1, APBA1, APBB1, APBB2, APC, APEH, APEX1, API5, APLNR, APLP2, APPL2,
AR, ARAP2, ARF1, ARF3, ARF4, ARFGEF1, ARFGEF2, ARFGEF3, ARFIP1, ARFRP1, ARHGAP11A-SCG5, ARHGAP11B, ARHGAP17, ARHGAP21, ARHGAP26, ARHGAP35, ARHGAP39, ARHGAP42, ARHGAP44, ARHGEF11, ARHGEF17, ARHGEF28, ARHGEF3, ARHGEF37, ARHGEF38,
ARHGEF7, ARID1A, ARID1B, ARID5B, ARIH1, ARIH2, ARK2N, ARL10, ARL13B, ARL3, ARL6IP1, ARL6IP5, ARL8B, ARMC1, ARMC10, ARMC8, ARMC9, ARMCX3, ARMCX5-GPRASP2, ARNT2, ARRB2, ARRDC4, ARSB, ARSJ, ART3,
ASAP1, ASB3, ASH1L, ASNS, ASPHD1, ASPM, ASPNAT, ASXL1, ASXL3, ATAD2, ATAD2B, ATE1, ATF1, ATF2, ATG13, ATG2B, ATG3, ATG4A, ATG4D, ATG7, ATG9A, ATL2, ATL3, ATMIN, ATN1,
ATOSA, ATP10D, ATP11B, ATP13A1, ATP1A2, ATP1B2, ATP2B1, ATP2B2, ATP2B4, ATP5IF1, ATP5PO, ATP6AP1, ATP6AP2, ATP6V0A2, ATP6V0C, ATP6V0D1, ATP6V1A, ATP6V1D, ATP6V1G2-DDX39B, ATP7A, ATP8A1, ATP8A2, ATP8B1, ATP8B2, ATP9A,
ATP9B, ATPAF1, ATR, ATRN, ATRNL1, ATRX, ATXN7, ATXN7L3, AURKA, AUTS2, AZI2, B3GALNT1, B3GAT1, B4GALT4, B4GALT5, BABAM2, BAG5, BAG6, BARD1, BAZ1A, BBIP1, BBX, BCAM, BCAP29, BCAS1,
BCAS2, BCAT1, BCL11A, BCL11B, BCL2L2, BCL9, BCOR, BDP1, BECN1, BEND3, BEX2, BHLHE40, BICC1, BICD1, BICDL1, BICRA, BIN1, BIRC2, BIRC5, BIRC6, BIVM, BIVM-ERCC5, BLMH, BLOC1S2, BLOC1S4,
BLOC1S5-TXNDC5, BLTP1, BLTP3A, BLZF1, BMAL2, BMP2K, BMPER, BMPR2, BNIP2, BOC, BOD1, BPNT2, BRAF, BRAP, BRD10, BRD4, BRD7, BRD8, BRF2, BRI3BP, BRIX1, BRMS1, BRPF3, BRWD3, BSDC1,
BTAF1, BTBD1, BTBD8, BTRC, BUB1, C11orf24, C17orf58, C18orf54, C19orf12, C1orf21, C1orf226, C1orf50, C21orf91, C5, C5orf15, C5orf22, C5orf24, C6orf120, C9orf72, CA12, CA2, CA8, CAB39, CAB39L, CABIN1,
CABLES1, CABYR, CACHD1, CACNA1A, CACNA1B, CACNA1D, CACNA2D1, CACNA2D3, CACNB2, CACNB4, CADM2, CADM3, CADPS, CALD1, CALM2, CAMK1D, CAMK2G, CAMK2N1, CAMKK1, CAMKV, CAMTA1, CANX, CAP1, CAPN2, CAPRIN2,
CAPS2, CAPZA1, CARD10, CARF, CARMIL1, CARNMT1, CARS1, CASC3, CASD1, CASK, CASKIN1, CASTOR1, CASTOR2, CAV1, CAVIN3, CBFA2T3, CBLB, CBLL1, CBR4, CBX3, CBX5, CC2D1A, CC2D2A, CCAR1, CCDC117,
CCDC125, CCDC134, CCDC138, CCDC142, CCDC144A, CCDC148, CCDC15, CCDC171, CCDC184, CCDC25, CCDC47, CCDC66, CCDC68, CCDC77, CCDC85A, CCDC92, CCN2, CCN3, CCNE1, CCNE2, CCNF, CCNI, CCNQ, CCNT2, CCNY,
CCPG1, CCSER2, CCT4, CCT6A, CCT8, CD163, CD164, CD24, CD47, CD59, CDAN1, CDC123, CDC16, CDC27, CDC42BPA, CDC42BPB, CDC42SE1, CDC5L, CDC6, CDCA7, CDCP1, CDH1, CDH11, CDH12, CDH18,
CDH22, CDK12, CDK2, CDK3, CDK5R1, CDK5RAP3, CDK8, CDKN3, CDON, CDS1, CDS2, CDYL, CDYL2, CEACAM6, CEBPA, CEBPG, CEBPZ, CEBPZOS, CECR2, CELF1, CELF2, CELSR2, CEMIP, CEMIP2, CENPF,
CENPV, CEP15, CEP192, CEP290, CEP295, CEP350, CEP41, CEP43, CEP55, CEP72, CEP78, CEP83, CEP89, CEP95, CEP97, CERCAM, CERT1, CETN2, CETN3, CFAP20, CFAP44, CFAP57, CFH, CFTR, CHAC1,
CHD1, CHD2, CHD3, CHD7, CHIC1, CHL1, CHM, CHMP6, CHMP7, CHRDL1, CHST11, CHST2, CHST3, CHSY1, CIC, CILK1, CIRBP, CIRSR, CISD1, CIT, CITED2, CKAP5, CLASP2, CLCC1, CLCN2,
CLCN4, CLDN1, CLEC18A, CLMN, CLOCK, CLPTM1L, CLSTN1, CLSTN2, CLSTN3, CLVS2, CLYBL, CMC4, CMIP, CMSS1, CMTM4, CMTM8, CNBP, CNDP1, CNIH4, CNKSR3, CNN3, CNOT2, CNOT6, CNOT6L, CNOT7,
CNP, CNR1, CNST, CNTN1, CNTN3, CNTN4, CNTNAP1, CNTNAP2, CNTNAP4, COBL, COCH, COL12A1, COL15A1, COL1A2, COL25A1, COL27A1, COL3A1, COL4A1, COL5A1, COL5A2, COL5A3, COL6A3, COLGALT1, COMMD3-BMI1, COMMD8,
COPA, COPG1, COPG2, COPS4, COQ10B, COQ5, CORO1C, CORO2B, COX10, COX15, COX5A, COX6A1, COX7C, COXFA4, CPEB2, CPLANE1, CPNE1, CPNE2, CPNE3, CPT2, CRACD, CRACDL, CRACR2A, CRB1, CREB3,
CREBL2, CRELD1, CREM, CRKL, CRPPA, CRTAC1, CRTAP, CRY1, CRY2, CRYBG3, CRYL1, CSE1L, CSGALNACT2, CSK, CSMD1, CSMD3, CSNK1D, CSNK2B, CSRNP2, CSRNP3, CSTF2, CTBP1, CTC1, CTDSP1, CTDSP2,
CTHRC1, CTIF, CTNNA3, CTNNB1, CTNNBIP1, CTNND2, CTSD, CTSF, CTSS, CTTN, CTTNBP2, CTXN1, CUL1, CUL2, CUL3, CUX1, CWC22, CWC25, CWC27, CWF19L2, CXCL10, CXCL2, CXCL3, CXorf38, CXXC1,
CXXC5, CYB561A3, CYFIP2, CYLD, CYP20A1, CYP26A1, CYP26B1, CYRIA, DAAM1, DACH1, DAGLA, DAPK1, DARS1, DAZAP1, DBNDD2, DBT, DCAF1, DCAF12, DCAF16, DCAF4, DCAF5, DCAF6, DCAF8, DCC, DCK,
DCLK1, DCLK2, DCLRE1A, DCN, DCP1B, DCPH1, DCPS, DCTN1, DCTN4, DCTN5, DCUN1D1, DCUN1D3, DCUN1D4, DCUN1D5, DCX, DCXR, DDA1, DDAH1, DDB1, DDHD2, DDI2, DDR1, DDR2, DDX17, DDX18,
DDX20, DDX21, DDX28, DDX39A, DDX3Y, DDX42, DDX47, DDX5, DDX50, DDX55, DECR1, DEGS1, DELE1, DEMA1, DENND11, DENND1A, DENND2C, DENND4A, DENND4B, DENND4C, DENND5A, DENND5B, DEPTOR, DERL1, DES,
DET1, DGKB, DGKE, DGKH, DGKI, DHCR24, DHDDS, DHODH, DHRS4, DHRS7, DHTKD1, DHX29, DHX30, DHX33, DHX36, DHX57, DIAPH2, DIAPH3, DIPK1A, DIS3L, DLAT, DLC1, DLD, DLEC1, DLGAP1,
DLGAP2, DLK2, DLL4, DLST, DMXL1, DNAAF11, DNAAF2, DNAAF9, DNAH9, DNAI3, DNAJA1, DNAJA3, DNAJB1, DNAJB14, DNAJB5, DNAJC1, DNAJC12, DNAJC16, DNAJC18, DNAJC2, DNAJC21, DNAJC24, DNAJC27, DNAJC3, DNAJC5,
DNAJC6, DNAJC8, DNAL1, DNER, DNHD1, DNM3, DNMBP, DNMT3A, DOCK10, DOCK11, DOCK3, DOCK4, DOCK7, DOCK8, DOK5, DOLK, DORIP1, DPF3, DPH2, DPY19L3, DPY19L4, DPYSL2, DPYSL3, DPYSL5, DRC11L,
DROSHA, DRP2, DSCAM, DSEL, DSG2, DSP, DST, DSTYK, DTNA, DTWD1, DTX3, DTX3L, DUS4L-BCAP29, DUSP19, DUSP3, DUSP6, DVL2, DVL3, DYM, DYNC1I2, DYNC1LI2, DYRK1A, DYRK2, DYSF, DZANK1,
DZIP3, EAPP, ECHDC1, ECI1, ECPAS, ECT2, EDC4, EDEM1, EDEM3, EDIL3, EDNRB, EEA1, EED, EEF2, EEF2K, EEIG1, EFCAB14, EFEMP1, EFEMP2, EFHC1, EFNA5, EFNB1, EFR3A, EFR3B, EGFL6,
EGFR, EGLN2, EGR1, EGR3, EHD1, EHD3, EHF, EHHADH, EHMT2, EI24, EIF1AX, EIF1B, EIF2AK1, EIF2AK3, EIF2AK4, EIF2S1, EIF2S3B, EIF3L, EIF3M, EIF4E3, EIF5A2, EIF5B, ELAPOR2, ELAVL2, ELAVL3,
ELL2, ELMO1, ELOVL1, ELOVL2, ELOVL6, ELP1, ELP4, ELP6, EMC3, EMC8, EMG1, EMILIN2, EMILIN3, EML4, EMP1, EMP2, EMSY, EN1, ENAH, ENOPH1, ENPP1, ENSG00000173867, ENSG00000196826, ENSG00000197991, ENSG00000198211,
ENSG00000241489, ENSG00000243696, ENSG00000248751, ENSG00000249209, ENSG00000254553, ENSG00000255339, ENSG00000255508, ENSG00000256500, ENSG00000256825, ENSG00000257065, ENSG00000257390, ENSG00000257767, ENSG00000258529, ENSG00000258653, ENSG00000258790, ENSG00000260342, ENSG00000261611, ENSG00000262660, ENSG00000263020, ENSG00000264187, ENSG00000266302, ENSG00000267120, ENSG00000267179, ENSG00000267261, ENSG00000267561,
ENSG00000269590, ENSG00000269693, ENSG00000271741, ENSG00000272617, ENSG00000272772, ENSG00000272897, ENSG00000273088, ENSG00000273155, ENSG00000273398, ENSG00000281039, ENSG00000282034, ENSG00000283201, ENSG00000283228, ENSG00000283761, ENSG00000283765, ENSG00000283782, ENSG00000284461, ENSG00000284820, ENSG00000284946, ENSG00000285130, ENSG00000285238, ENSG00000285253, ENSG00000285330, ENSG00000285589, ENSG00000285827,
ENSG00000285837, ENSG00000285839, ENSG00000285854, ENSG00000285932, ENSG00000285942, ENSG00000285943, ENSG00000285982, ENSG00000285991, ENSG00000286001, ENSG00000286098, ENSG00000286132, ENSG00000286235, ENSG00000286239, ENSG00000287694, ENSG00000288258, ENSG00000288550, ENSG00000288637, ENSG00000288674, ENSG00000288683, ENSG00000288684, ENSG00000288698, ENSG00000288699, ENSG00000288721, ENSG00000288725, ENSG00000289685,
ENSG00000289694, ENSG00000289695, ENSG00000289697, ENSG00000289720, ENSG00000289724, ENSG00000290146, ENSG00000290183, ENSG00000290230, ENSG00000290315, ENSG00000291239, ENSG00000291240, ENTPD7, EOGT, EP300, EPB41L3, EPB41L4B, EPB41L5, EPCAM, EPHA2, EPHA4, EPHA5, EPHA6, EPHA7, EPHB4, EPPK1,
EPRS1, EPS15, EPS8, ERAP1, ERBB2, ERBB3, ERBB4, ERBIN, ERC1, ERC2, ERCC1, ERCC6L2, ERG, ERGIC1, ERH, ERLIN2, ERMN, ESR1, ESYT1, ESYT3, ETAA1, ETFDH, ETNK1, ETS2, ETV3,
EVC2, EVI2A, EVI5, EXO1, EXOC1, EXOC2, EXOC5, EXOC6B, EXOSC4, EXOSC6, EZH1, EZH2, F5, FAABTP, FABP1, FAF1, FAF2, FAM107B, FAM111A, FAM111B, FAM114A1, FAM120A, FAM120B, FAM120C, FAM133A,
FAM135A, FAM13B, FAM168A, FAM171A2, FAM177A1, FAM181A, FAM193A, FAM199X, FAM219A, FAM222B, FAM43A, FAM47E-STBD1, FAM76B, FANCA, FANCI, FANCL, FAR1, FASTKD2, FASTKD5, FAT3, FAT4, FBL, FBLN1, FBLN7, FBN2,
FBRSL1, FBXL14, FBXL7, FBXO22, FBXO28, FBXO30, FBXO41, FBXO42, FBXO43, FBXO45, FBXO46, FBXO48, FBXO5, FBXO7, FBXW11, FCHO2, FDFT1, FEM1C, FER, FERMT2, FERMT3, FGF12, FGF9, FGFR1, FGFR1OP2,
FGFR2, FHDC1, FHIP1A, FHIP1B, FHIP2A, FHOD1, FIBCD1, FIGNL2, FILIP1, FIP1L1, FIZ1, FKBP4, FKTN, FLCN, FLI1, FLII, FLNB, FLOT2, FLRT3, FLVCR1, FMC1-LUC7L2, FMN2, FMNL1, FMNL2, FNBP1L,
FNDC3A, FNDC4, FNIP2, FOSB, FOXA1, FOXC1, FOXG1, FOXM1, FOXN3, FOXO3, FOXO3B, FOXRED2, FRA10AC1, FRAS1, FRMD6, FRS2, FRY, FRYL, FSIP2, FST, FUBP3, FUCA1, FUCA2, FUNDC1, FUT9,
FXN, FYN, FYRD1, FZD3, FZD8, G2E3, GAB1, GAB2, GABARAPL2, GABBR1, GABBR2, GABRA1, GABRA2, GABRA4, GABRB2, GABRB3, GABRG2, GALNT1, GALNT10, GALNT11, GALNT13, GALNT16, GALNT3, GALNT4, GAN,
GAREM1, GAS2L1, GAS7, GATA2, GATA3, GATAD1, GATD1, GBA2, GBE1, GCC2, GCLM, GCN1, GCNT4, GCOM1, GDA, GDAP2, GDF10, GDI2, GDPD1, GDPGP1, GEMIN4, GEMIN7, GEMIN8, GEN1, GFM2,
GFOD1, GFPT1, GFRA1, GGA2, GGCT, GGCX, GGPS1, GGT7, GHITM, GHR, GID4, GIGYF2, GIMAP1, GIN1, GIT2, GJA5, GK5, GLB1, GLCE, GLG1, GLIS3, GLRA2, GLRA3, GLS, GLUD1,
GLUD2, GMCL1, GMEB1, GMEB2, GMFB, GMPR2, GMPS, GNA13, GNAI1, GNAI3, GNAQ, GNB4, GNL3L, GNPAT, GNPDA1, GNPNAT1, GNS, GOLGA6L4, GOLGA6L9, GOLGA7B, GOLGA8A, GOLIM4, GOLPH3, GOPC, GORASP2,
GOT1L1, GPAT3, GPATCH11, GPATCH2, GPATCH4, GPBP1, GPC3, GPCPD1, GPER1, GPHN, GPI, GPM6B, GPNMB, GPR135, GPR137C, GPR176, GPR22, GPR52, GPR63, GPR88, GPRASP1, GPRASP3, GPRC5A, GPSM2, GPX3,
GPX4, GPX8, GRAMD2B, GRB10, GREB1, GREM1, GRHL2, GRHPR, GRIA1, GRIA2, GRIA3, GRID2, GRIK3, GRIN1, GRIN2A, GRIN2B, GRK4, GRK5, GRM1, GRM3, GRM5, GRSF1, GSK3B, GSPT2, GSR,
GSTCD, GSTM3, GSTO2, GTF2B, GTF2E1, GTF2H1, GTF2H3, GTF3C1, GTF3C2, GTPBP4, GUCY1A2, GUCY1B1, GUF1, GUSB, GYS1, GZF1, H2AJ, H3-5, H3C4, H4C11, H4C12, H4C16, H4C2, H4C5, HACE1,
HADHA, HADHB, HAND2, HAS2, HASPIN, HAUS6, HCN1, HDAC11, HDAC4, HDGFL3, HDHD5, HEATR1, HEATR3, HEATR5A, HEATR5B, HEATR6, HECA, HECTD4, HECW1, HECW2, HEG1, HELLS, HELQ, HELZ, HERC1,
HERC3, HERC4, HES5, HEXIM1, HEY2, HGSNAT, HHIP, HIBADH, HIF1AN, HIGD2A, HILPDA, HIP1R, HIVEP1, HK1, HLA-A, HLF, HLTF, HMBOX1, HMCES, HMCN1, HMGB1, HMGCLL1, HMGN2, HMOX2, HNRNPA0,
HNRNPA3, HNRNPC, HNRNPLL, HNRNPM, HOMER1, HOOK3, HOXA1, HOXA5, HOXC11, HOXC8, HOXD1, HOXD8, HPS3, HPS5, HRC, HRH2, HRK, HS2ST1, HS6ST3, HSBP1L1, HSD17B10, HSD17B7, HSDL1, HSPA14, HSPA2,
HSPA9, HSPB8, HSPG2, HTR2A, HTT, HUS1, HYCC2, HYLS1, HYOU1, IARS2, IBTK, ICE1, IDE, IDH1, IDS, IER2, IFI44L, IFIH1, IFIT1, IFRD2, IFT140, IFT38, IFT46, IFT74, IGDCC3,
IGF1R, IGF2R, IGFBP7, IGSF9B, IKZF2, IKZF3, IKZF5, IL13RA1, IL15RA, IL17RD, IL27RA, IL34, IL6ST, IMPA1, IMPACT, INCENP, INIP, INPP4B, INPP5F, INSR, INTS10, INTS14, INTS2, INTS3, INTS7,
INTU, IP6K1, IPMK, IPO11, IPO13, IPO5, IPO8, IPPK, IQCJ-SCHIP1, IQGAP1, IQGAP2, IQSEC1, IREB2, IRF2BP1, IRGQ, ISCA1, ISOC1, ITCH, ITFG1, ITGA2, ITGA6, ITGA7, ITGA9, ITGAV, ITGB1BP2,
ITGB2, ITGB5, ITGB8, ITGBL1, ITIH4, ITIH5, ITIH6, ITPR2, ITPR3, ITPRIPL2, ITSN1, JADE3, JAG1, JAK2, JAZF1, JKAMP, KALRN, KANK1, KANSL3, KAT2A, KAT2B, KAT6A, KAT7, KATNAL1, KBTBD12,
KBTBD2, KBTBD6, KBTBD7, KBTBD8, KCMF1, KCNA1, KCNAB2, KCNC2, KCND2, KCNH3, KCNIP4, KCNJ3, KCNJ9, KCNK2, KCNMA1, KCNQ3, KCNQ5, KCNRG, KCNT1, KCTD12, KCTD16, KCTD8, KCTD9, KDELR1, KDM1A,
KDM1B, KDM2A, KDM2B, KDM3A, KDM5C, KDSR, KHDC1, KIAA0319, KIAA0319L, KIAA0513, KIAA1191, KIAA1217, KIAA1549, KIAA1549L, KIAA1755, KIAA2013, KIDINS220, KIF13A, KIF13B, KIF16B, KIF1A, KIF1B, KIF20B, KIF21A, KIF21B,
KIF23, KIF24, KIF26B, KIF2A, KIF3A, KIF5A, KIF5C, KIFAP3, KIRREL1, KIT, KLC1, KLF10, KLF11, KLF15, KLF3, KLF7, KLHDC1, KLHDC2, KLHDC8B, KLHL12, KLHL18, KLHL2, KLHL22, KLHL23, KLHL24,
KLHL3, KLHL42, KLHL5, KLHL7, KMT5B, KMT5C, KNTC1, KPNA1, KPNA4, KRT10, KRT5, KRT80, KSR1, KSR2, L1CAM, LACTB, LAMA2, LAMA5, LAMB1, LAMB2, LAMP2, LAMP5, LAMTOR4, LANCL2, LAPTM4A,
LARGE1, LARP1, LARP4, LASP1, LCMT1, LDHA, LDLRAD4, LEMD2, LEMD3, LEPR, LEPROT, LETM1, LHFPL4, LIFR, LIMCH1, LIMK1, LIMS1, LIN7A, LINGO2, LIPA, LIPG, LIPH, LIPT1, LMBRD1, LMBRD2,
LMO2, LMO3, LMO4, LMO7, LMTK2, LNPK, LNX1, LOC122539214, LOC128031832, LOC128031833, LONRF1, LONRF2, LOX, LOXL2, LPAR1, LPAR4, LPCAT2, LPGAT1, LRBA, LRCH1, LRP1, LRP11, LRP12, LRP1B, LRP2,
LRP8, LRPAP1, LRR1, LRRC1, LRRC32, LRRC4, LRRC41, LRRC7, LRRFIP1, LRRK2, LRRN1, LRRTM3, LSAMP, LSM11, LSM14B, LSS, LTAP1, LTBP1, LTBP3, LTBR, LTN1, LUC7L, LUC7L3, LUM, LYPLA1,
LYRM1, LYSMD3, LYST, MACF1, MACROD2, MAD2L1, MADD, MAEA, MAFB, MAFK, MAGEB1, MAGED1, MAGED2, MAGI1, MAGI2, MAGI3, MAMDC2, MAML3, MAN1A2, MAN1C1, MAN2A1, MAN2A2, MAOB, MAP1A, MAP1B,
MAP1LC3A, MAP2, MAP2K1, MAP2K4, MAP2K5, MAP2K6, MAP3K1, MAP3K2, MAP3K21, MAP3K7, MAP3K8, MAP3K9, MAP4K5, MAP6D1, MAP7D1, MAP7D3, MAPK1, MAPK10, MAPK14, MAPK6, MAPK8IP3, MAPK9, MAPRE1, MAPRE2, MAPT,
MARCHF3, MARCHF5, MARCKS, MARCKSL1, MARF1, MARK1, MARK3, MAST4, MASTL, MATN2, MATN3, MAU2, MB21D2, MBD4, MBLAC2, MBNL2, MBNL3, MBOAT2, MBTD1, MCC, MCF2L, MCF2L2, MCFD2, MCM3, MCM6,
MCM8, MCPH1, MCTP2, MCTS1, MDC1, MDGA2, MDH1, MDN1, ME1, ME2, MEAF6, MECOM, MED12, MED12L, MED13, MED13L, MED14, MEF2C, MEF2D, MEIS1, MELK, MEPE, MERTK, MEST, METAP2,
METRN, METTL1, METTL16, METTL25, METTL2A, METTL5, MEX3A, MEX3B, MFF, MFSD6, MGAT4A, MGAT5, MGME1, MGST3, MIA3, MICAL2, MICU2, MICU3, MID2, MIGA1, MIMS1, MINDY2, MIS18BP1, MITF, MKRN1,
MLLT10, MLLT3, MLLT6, MLPH, MLST8, MLXIPL, MMADHC, MME, MMP16, MMS22L, MMUT, MN1, MNAT1, MND1, MNDA, MOAP1, MOB3B, MOB4, MOGS, MON1B, MON2, MORC3, MORC4, MORF4L1, MORF4L2,
MORN4, MOSPD1, MOSPD2, MPHOSPH8, MPLKIP, MPPED1, MPRIP, MPZL3, MRAP2, MRC1, MRC2, MRE11, MRNIP, MRPL16, MRPL19, MRPL3, MRPL30, MRPL38, MRPL39, MRPL44, MRPL50, MRPL58, MRPS14, MRPS15, MRPS16,
MRPS2, MRPS23, MRPS34, MRPS5, MS4A7, MSANTD2, MSANTD3, MSL1, MSRB2, MTA3, MTCL2, MTDH, MTFMT, MTFR1L, MTHFD1, MTMR10, MTMR12, MTMR3, MTMR4, MTRES1, MTSS1, MTURN, MTX2, MYBBP1A, MYBL1,
MYCBP2, MYEF2, MYH10, MYL6, MYLIP, MYNN, MYO1B, MYO1D, MYO1E, MYO5A, MYO5B, MYO5C, MYO6, MYO9A, MYO9B, MYOF, MYOM1, MYZAP, MZT1, N4BP2, N4BP3, NAA15, NAA25, NAA35, NAAA,
NAB1, NACC2, NADK, NAGPA, NAMPT, NANS, NAP1L2, NAP1L3, NAP1L4, NARF, NARS1, NAT10, NAV1, NAV2, NAV3, NAXE, NBAS, NBEA, NBEAL1, NBPF1, NBPF12, NCAM2, NCAN, NCBP1, NCBP2,
NCDN, NCOA1, NCOA3, NCOA4, NCOA6, NCOA7, NCOR1, NCS1, NDC1, NDC80, NDFIP2, NDRG2, NDRG3, NDST1, NDUFA10, NDUFA6, NDUFAF2, NDUFAF5, NDUFB3, NDUFS1, NDUFV2, NEB, NECAB1, NECTIN2, NEDD4L,
NEFH, NEGR1, NEIL3, NEK6, NEK9, NELL1, NEO1, NEURL1B, NEURL4, NEXMIF, NEXN, NF1, NF2, NFASC, NFATC2, NFATC3, NFIB, NFX1, NFXL1, NFYC, NGLY1, NHERF1, NHLRC2, NHP2, NHSL3,
NIBAN2, NID1, NINL, NIPAL3, NIPAL4, NIPBL, NKAIN2, NKAP, NKRF, NKTR, NKX3-1, NLGN1, NLGN2, NLGN4Y, NLK, NLN, NME1, NNAT, NNT, NOAZFP, NOL4L, NOL6, NOL8, NOL9, NOLC1,
NOMO2, NOP14, NOP2, NOTCH3, NOVA1, NOVA2, NOX4, NPAT, NPC2, NPEPL1, NPEPPS, NPHP3, NPHP3-ACAD11, NPIPB12, NPIPB15, NPNT, NPRL3, NQO1, NQO2, NR1D2, NR2C2, NR3C2, NR4A3, NRAP, NRARP,
NRCAM, NRDC, NRF1, NRXN1, NRXN3, NSD1, NSD3, NSG1, NSUN7, NT5C3A, NT5DC3, NTM, NTNG1, NTNG2, NTRK3, NTSR2, NUBPL, NUCKS1, NUDCD3, NUDT12, NUDT15, NUDT21, NUDT3, NUDT4, NUP133,
NUP155, NUP188, NUP205, NUP43, NUP58, NUP88, NUP93, NUP98, NUS1, NWD2, NXF1, NXPE3, NXT1, NYAP2, OBSL1, OCIAD2, OCRL, ODF2L, ODR4, OGA, OGDH, OGFOD1, OGFOD2, OGFRL1, OGT,
OLFM1, OLFM3, ONECUT2, OPA1, OPCML, OPHN1, OPRD1, OPRK1, OPRL1, OR3A2, ORAI2, ORMDL1, ORMDL2, OS9, OSBPL11, OSBPL1A, OSBPL6, OSGIN2, OSMR, OSTC, OTUB2, OTUD1, OTUD3, OTUD6B, OXR1,
OXSR1, P2RY12, P3R3URF-PIK3R3, PABIR2, PABPC1, PACS1, PACSIN1, PAFAH1B1, PAFAH2, PAG1, PAICS, PAIP2, PAK1, PAK2, PAK3, PAK4, PALLD, PALM2AKAP2, PALS1, PAM, PANK1, PANX1, PAPOLG, PAPPA, PAPSS2,
PAQR7, PARD3, PARD3B, PARG, PARP14, PARP2, PARP4, PARVA, PASK, PATJ, PATZ1, PAWR, PAX9, PAXIP1, PBX3, PC, PCBD1, PCBP1, PCBP2, PCCB, PCDH12, PCDH17, PCDH20, PCDH7, PCDH9,
PCDHA11, PCDHA3, PCDHB12, PCDHB4, PCDHB7, PCDHGA1, PCDHGA10, PCDHGA11, PCDHGA12, PCDHGA2, PCDHGA3, PCDHGA4, PCDHGA5, PCDHGA6, PCDHGA7, PCDHGA8, PCDHGA9, PCDHGB1, PCDHGB2, PCDHGB3, PCDHGB4, PCDHGB5, PCDHGB6, PCDHGB7, PCDHGC3,
PCDHGC4, PCDHGC5, PCF11, PCGF2, PCGF3, PCGF5, PCGF6, PCID2, PCLO, PCM1, PCNT, PCNX1, PCNX2, PCNX3, PCSK1, PCSK2, PCSK5, PCYOX1, PCYOX1L, PDAP1, PDCD6, PDCD6IP, PDCL3, PDE10A, PDE1A,
PDE1B, PDE3A, PDE3B, PDE4DIP, PDE5A, PDE8A, PDF, PDGFA, PDGFC, PDGFRA, PDHX, PDIA3, PDIA5, PDIA6, PDIK1L, PDK2, PDK4, PDLIM1, PDS5B, PDZD2, PDZRN3, PEAK1, PEDS1-UBE2V1, PEG10, PEG3,
PELI1, PER3, PET117, PEX19, PEX26, PEX5L, PFAS, PFKFB2, PFKFB4, PFKL, PFKM, PGAP1, PGAP4, PGAP6, PGBD1, PGLS, PGM2L1, PGR, PGRMC2, PGS1, PHACTR1, PHACTR2, PHAF1, PHC2, PHF1,
PHF10, PHF12, PHF14, PHF2, PHF20, PHF3, PHF6, PHKA2, PHKB, PHLDB2, PHLPP1, PHLPP2, PHTF2, PHYKPL, PI15, PIAS1, PIAS2, PIAS3, PICALM, PIGG, PIGR, PIGW, PIGY, PIK3C2B, PIK3C3,
PIK3CA, PIK3CB, PIK3R1, PIKFYVE, PIMREG, PINX1, PIP4K2B, PIP4K2C, PITPNB, PITPNC1, PITPNM2, PJA1, PJA2, PKD2, PKDCC, PKHD1, PKN2, PKNOX2, PKP2, PKP4, PLA2G15, PLA2G4A, PLA2G4C, PLA2G6, PLA2R1,
PLAA, PLAG1, PLBD2, PLCG1, PLCL1, PLCXD3, PLD1, PLD3, PLD6, PLEKHA2, PLEKHA3, PLEKHG3, PLEKHG5, PLEKHM3, PLK2, PLOD2, PLP1, PLPPR4, PLRG1, PLSCR3, PLSCR4, PLXDC2, PLXNA2, PLXNB2, PLXNC1,
PLXND1, PMAIP1, PMP2, PMPCA, PMPCB, PMS1, PMVK, PNISR, PNLIP, PNMA8A, PNO1, PNP, PNPLA2, PNPLA6, POC1B, PODXL, POFUT3, POGK, POGLUT3, POLA1, POLD2, POLE, POLG2, POLK, POLM,
POLR1B, POLR2D, POLR2K, POLR2M, POLR3A, POLR3B, POLRMT, POMK, POSTN, POU2F2, POU3F3, POU3F4, PPA1, PPARA, PPARG, PPAT, PPFIA1, PPID, PPIG, PPIL1, PPIL2, PPIP5K2, PPM1D, PPM1G, PPM1K,
PPM1L, PPP1CB, PPP1CC, PPP1R12B, PPP1R12C, PPP1R17, PPP1R18, PPP1R2, PPP1R21, PPP1R3B, PPP1R3C, PPP1R3D, PPP1R3E, PPP1R9A, PPP2CB, PPP2R1A, PPP2R2C, PPP2R3A, PPP2R3C, PPP2R5E, PPP3CA, PPP3CB, PPP3CC, PPP3R1, PPP4R3B,
PPP4R4, PPP5C, PPP6R3, PPTC7, PRAG1, PRC1, PRDM16, PRDM4, PRDX5, PREX1, PRICKLE2, PRKAA2, PRKACA, PRKACB, PRKAG2, PRKAR1A, PRKAR2A, PRKCB, PRKCI, PRKCSH, PRMT2, PRMT9, PRORP, PROS1, PROSER1,
PROX1, PRP4K, PRPF39, PRPF4, PRPS1, PRPS2, PRR11, PRR12, PRR14L, PRR5, PRRC1, PRRC2B, PRRT1, PRSS3, PRTFDC1, PRTG, PRUNE2, PRXL2B, PSEN1, PSG1, PSG11, PSG2, PSG5, PSMA7, PSMB1,
PSMB3, PSMC2, PSMC3, PSMD1, PSMD10, PSMD14, PSMD2, PSMD5, PSME3IP1, PTBP2, PTCD3, PTCH1, PTCHD1, PTEN, PTER, PTGES3L-AARSD1, PTGR3, PTGS2, PTK2, PTK2B, PTN, PTP4A1, PTP4A2, PTPN12, PTPN13,
PTPN14, PTPN23, PTPN3, PTPN4, PTPN9, PTPRA, PTPRB, PTPRD, PTPRF, PTPRM, PTPRO, PTPRR, PTPRT, PTX3, PUM2, PURG, PUS3, PUS7L, PWP1, PWWP2B, PXK, PYGB, PYGO1, PYURF, QKI,
QRICH1, QSOX1, QSOX2, R3HDM2, RAB10, RAB11B, RAB12, RAB14, RAB1B, RAB22A, RAB23, RAB2B, RAB30, RAB37, RAB3A, RAB3C, RAB3GAP1, RAB3IP, RAB4A, RAB4B-EGLN2, RAB6A, RAB6B, RAB8B, RAB9B, RABGAP1

microRNA: hsa-miR-181d-5p
